Relations of Homo sapiens TMEM147 in curated interaction databases, through Pathway Commons

TMEM147 interacts with ABHD16A (BIND/IntAct/BioGRID/HPRD) [PMID 14667819, 32296183]; ABI3 (IntAct/BioGRID/HPRD) [PMID 16189514]; BRF2 (IntAct) [PMID 17353931]; CASP4 (IntAct) [PMID 17353931]; CAV2 (BioGRID) [PMID 33961781]; CAVIN3 (BioGRID) [PMID 33961781]; CCDC47 (BioGRID) [PMID 35271311]; CD40 (IntAct/BioGRID) [PMID 32296183]; CD79A (IntAct/BioGRID) [PMID 32296183]; CGN (BioGRID) [PMID 33961781]; CLDN7 (IntAct/BioGRID) [PMID 32296183]; CLN8 (BioGRID) [PMID 23142642]; CLRN1 (IntAct/BioGRID) [PMID 32296183]; COLEC10 (HPRD) [PMID 16236267]; CREB3L1 (IntAct/BioGRID) [PMID 25416956, 31515488, 32296183]; CXCR2 (IntAct/BioGRID) [PMID 32296183]; DPM3 (IntAct/BioGRID) [PMID 32296183]; EBP (IntAct/BioGRID) [PMID 32296183]; EFNA4 (IntAct/BioGRID) [PMID 32296183]; ENPP4 (IntAct/BioGRID) [PMID 32296183]; F11R (IntAct/BioGRID) [PMID 32296183]; FFAR2 (IntAct/BioGRID) [PMID 32296183]; GJA8 (IntAct/BioGRID) [PMID 32296183]; GLP1R (BioGRID) [PMID 23864651]; GOLM1 (IntAct/BioGRID) [PMID 32296183].
TMEM147 interacts with GPR101 (IntAct/BioGRID) [PMID 32296183]; GPR37L1 (IntAct/BioGRID) [PMID 32296183]; GPR42 (IntAct/BioGRID) [PMID 32296183]; GPR61 (IntAct/BioGRID) [PMID 32296183]; HTR2C (IntAct/BioGRID) [PMID 28514442, 32296183, 33961781]; IL3RA (IntAct/BioGRID) [PMID 32296183]; KASH5 (IntAct/BioGRID) [PMID 32296183]; KTN1 (BioGRID) [PMID 35271311]; LDLRAD1 (IntAct/BioGRID) [PMID 25416956, 31515488, 32296183]; LEUTX (IntAct/BioGRID) [PMID 32296183]; LHFPL2 (IntAct/BioGRID) [PMID 32296183]; LRRFIP2 (BioGRID) [PMID 33961781]; MARS1 (BioGRID) [PMID 35271311]; MPRIP (BioGRID) [PMID 33961781]; MTIF3 (IntAct/BioGRID) [PMID 32296183]; MUC1 (IntAct/BioGRID) [PMID 32296183]; NCLN (BioGRID) [PMID 35271311]; NOMO3 (BioGRID) [PMID 35271311]; PACC1 (IntAct/BioGRID) [PMID 28514442, 32296183, 33961781]; PDCD1LG2 (IntAct/BioGRID) [PMID 32296183]; PLEKHG3 (BioGRID) [PMID 33961781]; PPP1R9A (BioGRID) [PMID 33961781]; PSCA (BioGRID) [PMID 32296183]; PVR (IntAct/BioGRID) [PMID 32296183]; RMDN3 (IntAct/BioGRID) [PMID 32296183].
TMEM147 interacts with RNF185 (IntAct/BioGRID) [PMID 32296183]; RPL22 (BioGRID) [PMID 35271311]; RPL32 (BioGRID) [PMID 35271311]; RPL38 (BioGRID) [PMID 35271311]; RPS23 (BioGRID) [PMID 35271311]; RPS8 (BioGRID) [PMID 35271311]; RTKN (BioGRID) [PMID 33961781]; SCAMP4 (IntAct/BioGRID) [PMID 32296183]; SFT2D3 (BioGRID) [PMID 35271311]; SHISA3 (IntAct/BioGRID) [PMID 32296183]; SLC10A1 (IntAct/BioGRID) [PMID 32296183]; SLC12A7 (IntAct/BioGRID) [PMID 32296183]; SLC13A4 (IntAct/BioGRID) [PMID 32296183]; SLC22A1 (BioGRID) [PMID 31318583]; SLC22A2 (BioGRID) [PMID 31318583]; SPCS3 (BioGRID) [PMID 35271311]; SUSD3 (IntAct/BioGRID) [PMID 32296183]; SYNE4 (IntAct/BioGRID) [PMID 25416956]; TACR1 (IntAct/BioGRID) [PMID 32296183]; TEX29 (IntAct/BioGRID) [PMID 32296183]; TMCO1 (BioGRID) [PMID 32820719]; TMEM14B (IntAct/BioGRID) [PMID 32296183]; TMEM237 (IntAct/BioGRID) [PMID 32296183]; TMEM248 (IntAct/BioGRID) [PMID 32296183]; TMEM252 (IntAct/BioGRID) [PMID 32296183].
TMEM147 interacts with TMEM42 (IntAct/BioGRID) [PMID 32296183]; TMEM52B (IntAct/BioGRID) [PMID 32296183]; TSPAN12 (IntAct/BioGRID) [PMID 32296183].
TMEM147 is in a complex with NCLN (IntAct) [PMID 14681455, 32820719, 36261522]; NOMO1 (IntAct) [PMID 14681455, 32820719, 36261522]; NOMO2 (IntAct) [PMID 14681455, 32820719, 36261522]; NOMO3 (IntAct) [PMID 14681455, 32820719, 36261522].